Compound: pheniramine
Species: Homo sapiens
Database: DrugCentral

Targets (5):
- HRH1 (histamine receptor H1): antagonist; mechanism of action; gpcr
- HRH4 (histamine receptor H4): pKi 5.378; gpcr
- SCN1A (sodium voltage-gated channel alpha subunit 1): pIC50 4.48; ion channel
- SCN2A (sodium voltage-gated channel alpha subunit 2): pIC50 4.48; ion channel
- SCN3A (sodium voltage-gated channel alpha subunit 3): pIC50 4.48; ion channel
